Internalization of ErbB1
Rattus norvegicus, NCI-Nature Pathway Interaction Database, Enrichment Map gene sets

Note: members projected from human orthologs

Genes (36):
Spry2, Kras, Ptk2, Pik3cb, Pik3r1, Nras, Itsn1, Hras, Cblb, Sh3kbp1, Sos1, Sh3gl2, Ube2d3, Arhgef7, Epn1, Rab5a, Eps15, Chmp3, Synj1, Ube2d1, Zfyve28, Amph, Stambp, Hgs, Raf1,
Shc1, Tsg101, Ube2d2, Egf, Dnm1, Egfr, Cbl, Lrig1, Grb2, Src, Usp8
